Organism: Homo sapiens
Source: ChEA3, ARCHS4 co-expression library
Content: the 300 genes whose expression follows the factor's most closely across public RNA-seq samples

Co-expressed genes (300):
ABCD1P5, CBX3P9, PRKACG, FGF6, RRM2P2, FTH1P23, OR10J3, FTH1P10, MTND3P1, IL22RA2, ATP5MC1P3, PTENP1, PTCHD3, RPL6P27, HMGA1P3, DHH, FGF21, PEX12P1, RPL38, COX5AP2, PMS2, MOS, CBX3P4, WNT6, MAGEA11,
AKR1B1P2, SERPINA9, RPL6P29, ABCC12, DPPA2, CASP12, HMGA1P8, KRT18P3, WNT3A, EPO, IFNL3, HDAC1P1, MSH4, CNTF, TNXA, EFNA2, DTX1, ATF4P4, GML, VDAC1P11, MAGEB3, IRF6, TNN, CD40, VDAC1P1,
H2AX, CXCR5, WNT1, THPO, COX7BP2, SOCS5P3, FGF16, NAP1L4P3, KRT18P33, NTN3, TLX1, RPS7, ATP6V1B1, KRT18P1, UTF1, CMTM1, CBX3P5, NAT2, H3C10, EEF1GP8, ATP5MC1P5, KRT18P48, RPL35, SLC22A2, FOXL2,
IFNA7, TNFRSF17, ADRA1B, DPPA3P1, IL20RB, GRP, CBX3P1, PMS2P3, CASP5, IL19, PA2G4P2, MAGEA2B, ABCD1P3, CCR8, SEC61G, COX7BP1, MADCAM1, SOCS1, ATP6V1G3, LCN10, EIF4BP3, MAP4K1, RBPJP6, MAGEB1, KRT18P38,
PRKAG3, KRT18P18, PFKFB1, DNAJC5G, VEGFB, TCL1B, ETV2, HK2P1, BMF, IHH, AQP2, RPL6P30, RPL5P6, CCL27, TIFA, RAD51B, TCL1A, CD80, SLC22A6, SPEF1, XCR1, DNAJB8, E2F5, CD70, NGF,
WNT9A, NAT1, FOXD3, ABCG8, CYP2C19, BCL2, ATP6V0D2, CARM1, RBPJP2, HMGA1P1, SORD2P, FANCB, GPER1, TFCP2L1, KRT18P17, CASP14, WEE1, TNFSF9, CDH16, WNT8A, ADRA2B, SLC29A2, HSPD1P1, METTL15P1, OR2H2,
NTF3, ATP6V1G2-DDX39B, MAGEA2, TESC, RFC3, SOST, CXADRP3, CCR3, CCR9, NRG2, RPL6P25, PMS2P11, HMGA1P2, FTH1P21, GNGT2, CACNG6, MAZ, ANAPC2, EIF4BP8, MCM5, CCL26, GBP7, ATP6V0A4, SSX1, RAD23B,
RTN4RL1, RAB25, FADD, ADRA1D, TSLP, AMER1, PRL, CYP2D7, UMOD, TRAF6P1, IL20, CD22, CALML6, CLCNKB, MEN1, XAB2, KRT18P29, VGLL4, GORASP1, GAPDH, FZD9, SACK1B, ABCD1P4, NOX1, IL12A,
VTCN1, LCN1P1, KLK5, SLC22A9, PFDN2, SLC22A8, NF1P9, MSNP1, RPL35P1, SRSF2, HDAC10, UBE2I, VDAC1, FGF4, AZGP1, PHB2, GYS2, HDAC1, MAP2K7, EIF4BP6, TFDP1, ZNF385B, CRTC2, TPD52, XRCC3,
GPI, SMARCB1, MAPK11, SOD1, NPY1R, FGF20, WNT10A, GSC, CCL11, VOPP1, CREB3L4, SIRT4, TIRAP, ERCC8, VEGFD, STAC2, MAP2K2, NEIL3, RAB30, CASP1P2, INPP5J, KCNJ1, TP73, NPHS2, LAMB4,
EFNA3, CNOT3, BBC3, IL20RA, CRIPTO3, CCR10, RASAL1, SNAPC5, NANOGP5, ESRRB, KL, HSPD1P10, FRS3, DNAJB13, TLR6, UGT1A6, ABCC11, GPR160, MAGEA1, MAP2K5, WNT16, MTCP1, CHMP4B, TRIM28, DNAJC17,
DEFB1, EFHD1, PYGO2, SLC22A12, TRIP13, CEBPE, LCN1, CIRBP, PPP3R2, H3-5, NFKBIE, CIDEA, HSF4, HOXA11, RPS6KB2, SLC34A1, MTA1, IGKV2-40, BATF, BIRC7, SLC28A1, PRKCE, DAPL1, TBL1Y, NANOGP4

Transcription factor: FOXI1 (forkhead box I1)
